metanephric podocyte development
Gallus gallus, Gene Ontology annotations

The process whose specific outcome is the progression of a metanephric glomerular visceral epithelial cell over time, from its formation to the mature structure. A metanephric glomerular visceral epithelial cell is a specialized epithelial cell that contains 'feet' that interdigitate with the 'feet' of other glomerular epithelial cells in the metanephros.

Identifier: GO:0072249
Synonyms: metanephric glomerular visceral epithelial cell development
Parent terms: is a podocyte development; is a metanephric glomerular epithelial cell development; part of metanephric podocyte differentiation
Aspect: biological process
Evidence codes: IEA electronic annotation

Genes annotated directly (1):
- NPHS2 (NPHS2, podocin): involved in, IEA
